Relations of Homo sapiens AGR2 in curated interaction databases, through Pathway Commons (part 1 of 2)

AGR2 interacts with AARS1 (BioGRID) [PMID 30575818]; ABCA2 (BioGRID) [PMID 30575818]; ABCE1 (BioGRID) [PMID 30575818]; ABCF1 (BioGRID) [PMID 30575818]; ACAA1 (BioGRID) [PMID 30575818]; ACACA (BioGRID) [PMID 30575818]; ACADL (BioGRID) [PMID 30575818]; ACADVL (BioGRID) [PMID 30575818]; ACAT1 (BioGRID) [PMID 30575818]; ACE (BioGRID) [PMID 30575818]; ACLY (BioGRID) [PMID 30575818]; ACO1 (BioGRID) [PMID 30575818]; ACO2 (BioGRID) [PMID 30575818]; ACOT7 (BioGRID) [PMID 30575818]; ACOT9 (BioGRID) [PMID 30575818]; ACTB (BioGRID) [PMID 30575818]; ACTBL2 (BioGRID) [PMID 30575818]; ACTN1 (BioGRID) [PMID 30575818]; ACTN4 (BioGRID) [PMID 30575818]; ACTR1A (BioGRID) [PMID 30575818]; ACTR2 (BioGRID) [PMID 30575818]; ACTR3 (BioGRID) [PMID 30575818]; ADH5 (BioGRID) [PMID 30575818]; ADK (BioGRID) [PMID 30575818]; ADSS2 (BioGRID) [PMID 30575818].
AGR2 interacts with AFF2 (BioGRID) [PMID 30575818]; AGO2 (BioGRID) [PMID 30575818]; AGRN (BioGRID) [PMID 29872149]; AHCY (BioGRID) [PMID 30575818, 31436131]; AHNAK (BioGRID) [PMID 30575818]; AHNAK2 (BioGRID) [PMID 30575818]; AIFM1 (BioGRID) [PMID 30575818]; AK2 (BioGRID) [PMID 30575818]; AKAP13 (BioGRID) [PMID 30575818]; AKAP9 (BioGRID) [PMID 30575818]; AKR1B10 (BioGRID) [PMID 31436131]; AKR1C1 (BioGRID) [PMID 30575818, 31436131]; AKR1C2 (BioGRID) [PMID 30575818]; AKR1C3 (BioGRID) [PMID 30575818, 31436131]; ALDH18A1 (BioGRID) [PMID 30575818]; ALDH1A1 (BioGRID) [PMID 30575818]; ALDH1L1 (BioGRID) [PMID 30575818]; ALDH3A1 (BioGRID) [PMID 31436131]; ALDOA (BioGRID) [PMID 30575818, 31436131]; ALDOC (BioGRID) [PMID 30575818]; ALG13 (BioGRID) [PMID 30575818]; ALYREF (BioGRID) [PMID 30575818]; ANK1 (HPRD) [PMID 12527750]; ANK2 (HPRD) [PMID 12527750]; ANK3 (BioGRID) [PMID 30575818].
AGR2 interacts with ANKRD11 (IntAct/BioGRID) [PMID 32296183]; ANP32B (BioGRID) [PMID 30575818]; ANXA1 (BioGRID) [PMID 30575818, 31436131]; ANXA10 (BioGRID) [PMID 31436131]; ANXA2 (BioGRID) [PMID 30575818, 31436131]; ANXA3 (BioGRID) [PMID 31436131]; ANXA4 (BioGRID) [PMID 30575818]; ANXA5 (BioGRID) [PMID 30575818]; AP1B1 (BioGRID) [PMID 30575818]; AP1G1 (BioGRID) [PMID 30575818]; AP1M2 (BioGRID) [PMID 30575818]; AP2A1 (BioGRID) [PMID 30575818]; AP2A2 (BioGRID) [PMID 30575818]; AP2B1 (BioGRID) [PMID 30575818]; AP2M1 (BioGRID) [PMID 30575818]; AP3B1 (BioGRID) [PMID 30575818]; AP3D1 (BioGRID) [PMID 30575818]; APEX1 (BioGRID) [PMID 30575818]; APMAP (BioGRID) [PMID 30575818]; APOBEC3B (IntAct/BioGRID) [PMID 32296183]; APOD (BioGRID) [PMID 31436131]; APP (BioGRID) [PMID 21832049]; APRT (BioGRID) [PMID 30575818]; ARCN1 (BioGRID) [PMID 30575818]; ARF1 (BioGRID) [PMID 30575818].
AGR2 interacts with ARF3 (BioGRID) [PMID 30575818]; ARF4 (BioGRID) [PMID 30575818]; ARF5 (BioGRID) [PMID 30575818]; ARHGAP1 (BioGRID) [PMID 30575818]; ARHGAP18 (BioGRID) [PMID 30575818]; ARHGDIA (BioGRID) [PMID 30575818]; ARID1B (BioGRID) [PMID 30575818]; ARL8B (BioGRID) [PMID 30575818]; ARMT1 (BioGRID) [PMID 30575818]; ARPC2 (BioGRID) [PMID 30575818]; ARPC3 (BioGRID) [PMID 30575818]; ARPC4 (BioGRID) [PMID 30575818]; ASH1L (BioGRID) [PMID 30575818]; ASPH (IntAct/BioGRID) [PMID 32296183]; ATF1 (BioGRID) [PMID 30575818]; ATIC (BioGRID) [PMID 30575818]; ATP1A1 (BioGRID) [PMID 30575818]; ATP1B1 (BioGRID) [PMID 30575818]; ATP2A1 (BioGRID) [PMID 30575818]; ATP2A2 (BioGRID) [PMID 30575818]; ATP4A (BioGRID) [PMID 17255364]; ATP5F1A (BioGRID) [PMID 30575818]; ATP5F1B (BioGRID) [PMID 30575818, 31436131]; ATP5F1C (BioGRID) [PMID 30575818]; ATP5PB (BioGRID) [PMID 30575818].
AGR2 interacts with ATP6V1A (BioGRID) [PMID 30575818]; ATP6V1G2 (BioGRID) [PMID 30575818]; AURKAIP1 (BioGRID) [PMID 30575818]; BCAP31 (BioGRID) [PMID 30575818, 31436131]; BEX5 (BioGRID) [PMID 30575818]; BLTP1 (BioGRID) [PMID 30575818]; BLVRB (BioGRID) [PMID 31436131]; BORCS8 (IntAct/BioGRID) [PMID 32296183]; BRD7 (IntAct/BioGRID/HPRD) [PMID 16169070]; BRPF1 (BioGRID) [PMID 30575818]; BRSK1 (BioGRID) [PMID 30575818]; BSCL2 (BioGRID) [PMID 30575818]; BUB3 (BioGRID) [PMID 30575818]; BZW1 (BioGRID) [PMID 30575818]; C3 (IntAct/BioGRID) [PMID 32296183]; CA2 (BioGRID) [PMID 30575818]; CACNA1G (BioGRID) [PMID 30575818]; CACNB2 (BioGRID) [PMID 30575818]; CACYBP (BioGRID) [PMID 30575818]; CAD (BioGRID) [PMID 30575818]; CALM1 (HPRD) [PMID 11448995]; CALM2 (HPRD) [PMID 11448995]; CALM3 (HPRD) [PMID 11448995]; CALR (BioGRID) [PMID 30575818]; CAMLG (IntAct/BioGRID) [PMID 32296183].
AGR2 interacts with CAND1 (BioGRID) [PMID 30575818]; CANX (BioGRID) [PMID 30575818, 31436131]; CAP1 (BioGRID) [PMID 30575818]; CAPN1 (BioGRID) [PMID 30575818]; CAPNS1 (BioGRID) [PMID 30575818]; CAPZB (BioGRID) [PMID 30575818]; CATSPER1 (IntAct/BioGRID) [PMID 25416956, 32296183]; CBX3 (BioGRID) [PMID 30575818]; CBX5 (BioGRID) [PMID 30575818]; CCDC9 (BioGRID) [PMID 30575818]; CCDC90B (IntAct/BioGRID/HPRD) [PMID 16169070]; CCPG1 (BioGRID) [PMID 30575818]; CCT2 (BioGRID) [PMID 30575818]; CCT3 (BioGRID) [PMID 30575818]; CCT4 (BioGRID) [PMID 30575818]; CCT5 (BioGRID) [PMID 30575818]; CCT6A (BioGRID) [PMID 30575818]; CCT7 (BioGRID) [PMID 30575818]; CCT8 (BioGRID) [PMID 30575818]; CD34 (IntAct/BioGRID) [PMID 32296183]; CD68 (IntAct/BioGRID) [PMID 32296183]; CDC37 (BioGRID) [PMID 30575818]; CDC42 (BioGRID) [PMID 30575818]; CDK9 (BioGRID) [PMID 26209609]; CDKN2AIPNL (IntAct/BioGRID) [PMID 32296183].
AGR2 interacts with CERS2 (BioGRID) [PMID 30575818]; CETN3 (IntAct/BioGRID) [PMID 32296183]; CFL1 (BioGRID) [PMID 30575818]; CHD4 (BioGRID) [PMID 30575818]; CHD8 (BioGRID) [PMID 30575818]; CHTOP (BioGRID) [PMID 30575818]; CISD2 (BioGRID) [PMID 30575818]; CKAP2 (BioGRID) [PMID 20888340]; CLEC4F (BioGRID) [PMID 30575818]; CLIC1 (BioGRID) [PMID 30575818]; CLIC3 (IntAct/BioGRID) [PMID 30575818, 32296183]; CLSTN2 (BioGRID) [PMID 30575818]; CLTC (BioGRID) [PMID 30575818]; CLTCL1 (BioGRID) [PMID 30575818]; CMBL (BioGRID) [PMID 30575818]; CMPK1 (BioGRID) [PMID 30575818]; CNDP2 (BioGRID) [PMID 30575818]; CNNM3 (IntAct/BioGRID) [PMID 32296183]; CNOT1 (BioGRID) [PMID 30575818]; CNTRL (BioGRID) [PMID 30575818]; COG3 (BioGRID) [PMID 30575818]; COL13A1 (BioGRID) [PMID 30575818]; COL2A1 (BioGRID) [PMID 30575818]; COL4A2 (BioGRID) [PMID 30575818]; COL4A3 (BioGRID) [PMID 30575818].
AGR2 interacts with COL5A3 (BioGRID) [PMID 30575818]; COPA (BioGRID) [PMID 30575818]; COPB1 (BioGRID) [PMID 30575818]; COPB2 (BioGRID) [PMID 30575818]; COPE (BioGRID) [PMID 30575818]; COPG1 (BioGRID) [PMID 30575818]; COPG2 (BioGRID) [PMID 30575818]; COPS3 (BioGRID) [PMID 30575818]; COQ6 (BioGRID) [PMID 30575818]; CORO1A (BioGRID) [PMID 30575818]; CORO1C (BioGRID) [PMID 30575818]; COX7A2 (BioGRID) [PMID 30575818]; COX7C (BioGRID) [PMID 30575818]; CP (BioGRID) [PMID 30575818]; CPNE3 (BioGRID) [PMID 30575818]; CPNE6 (IntAct/BioGRID) [PMID 32296183]; CPSF6 (BioGRID) [PMID 30575818]; CPT1A (BioGRID) [PMID 30575818]; CRABP2 (BioGRID) [PMID 30575818]; CRCP (IntAct/BioGRID) [PMID 32296183]; CREB1 (IntAct/BioGRID) [PMID 32296183]; CRMP1 (IntAct/BioGRID/HPRD) [PMID 16169070]; CRYGA (BioGRID) [PMID 32296183]; CS (BioGRID) [PMID 30575818]; CSE1L (BioGRID) [PMID 30575818].
AGR2 interacts with CSNK1A1 (BioGRID) [PMID 27684187, 30575818]; CTNNA1 (BioGRID) [PMID 30575818]; CTSD (BioGRID) [PMID 30575818]; CTSE (BioGRID) [PMID 31436131]; CUL1 (BioGRID) [PMID 30575818]; CYB5R2 (IntAct/BioGRID) [PMID 32296183]; CYFIP2 (BioGRID) [PMID 30575818]; CYRIB (BioGRID) [PMID 30575818]; DAAM2 (BioGRID) [PMID 30575818]; DAG1 (BioGRID) [PMID 12592373, 20888340]; DAPK1 (BioGRID) [PMID 30575818]; DARS1 (BioGRID) [PMID 30575818]; DCAF11 (IntAct/BioGRID) [PMID 32296183]; DCAF6 (BioGRID) [PMID 30575818]; DCD (BioGRID) [PMID 30575818, 31436131]; DCXR (BioGRID) [PMID 30575818]; DDB1 (BioGRID) [PMID 30575818]; DDOST (BioGRID) [PMID 30575818]; DDX1 (BioGRID) [PMID 30575818]; DDX17 (BioGRID) [PMID 30575818]; DDX18 (BioGRID) [PMID 30575818]; DDX39A (BioGRID) [PMID 30575818]; DDX3X (BioGRID) [PMID 30575818]; DDX5 (BioGRID) [PMID 30575818]; DDX6 (BioGRID) [PMID 30575818].
AGR2 interacts with DHCR7 (BioGRID) [PMID 30575818]; DHX15 (BioGRID) [PMID 30575818]; DHX9 (BioGRID) [PMID 30575818]; DIAPH1 (BioGRID) [PMID 30575818]; DISP1 (BioGRID) [PMID 30575818]; DLD (BioGRID) [PMID 30575818]; DNAH1 (BioGRID) [PMID 30575818]; DNAJA2 (BioGRID) [PMID 30575818]; DNM2 (BioGRID) [PMID 30575818]; DNPEP (BioGRID) [PMID 30575818]; DOCK2 (BioGRID) [PMID 30575818]; DPP3 (BioGRID) [PMID 30575818]; DSP (BioGRID) [PMID 30575818]; DST (BioGRID) [PMID 30575818]; DSTN (BioGRID) [PMID 30575818]; DUOX1 (BioGRID) [PMID 30575818]; DYNC1H1 (BioGRID) [PMID 30575818]; DYNC2H1 (BioGRID) [PMID 30575818]; DYNLL2 (BioGRID) [PMID 30575818]; ECH1 (BioGRID) [PMID 30575818]; ECHS1 (BioGRID) [PMID 30575818]; ECI1 (BioGRID) [PMID 30575818]; ECPAS (BioGRID) [PMID 30575818]; EDC4 (BioGRID) [PMID 30575818]; EEA1 (BioGRID) [PMID 30575818].
AGR2 interacts with EEF1A1 (BioGRID) [PMID 30575818]; EEF1A2 (BioGRID) [PMID 30575818]; EEF1B2 (BioGRID) [PMID 30575818]; EEF1D (BioGRID) [PMID 30575818]; EEF1G (BioGRID) [PMID 30575818]; EEF2 (BioGRID) [PMID 30575818]; EFTUD2 (BioGRID) [PMID 30575818]; EIF2S2 (BioGRID) [PMID 30575818]; EIF2S3 (BioGRID) [PMID 30575818]; EIF3A (BioGRID) [PMID 30575818]; EIF3B (BioGRID) [PMID 30575818]; EIF3E (BioGRID) [PMID 30575818]; EIF3F (IntAct/BioGRID) [PMID 30575818, 32296183]; EIF4A1 (BioGRID) [PMID 30575818]; EIF4A3 (BioGRID) [PMID 30575818]; EIF4G1 (BioGRID) [PMID 30575818]; EIF5A (BioGRID) [PMID 30575818]; EIF5A2 (BioGRID) [PMID 30575818]; EIF5B (BioGRID) [PMID 30575818]; EIF6 (BioGRID) [PMID 30575818]; ELAPOR1 (BioGRID) [PMID 30575818]; ELAVL1 (BioGRID) [PMID 30575818]; EML1 (BioGRID) [PMID 30575818]; ENO1 (BioGRID) [PMID 30575818, 31436131]; EPG5 (BioGRID) [PMID 30575818].
AGR2 interacts with EPHB6 (IntAct) [PMID 32296183]; EPPK1 (BioGRID) [PMID 30575818]; EPRS1 (BioGRID) [PMID 30575818]; ERC1 (BioGRID) [PMID 30575818]; ERH (BioGRID) [PMID 30575818]; ERLIN2 (BioGRID) [PMID 30575818]; ERO1A (BioGRID) [PMID 31436131]; ERP29 (BioGRID) [PMID 30575818, 31436131]; ERP44 (BioGRID) [PMID 31436131]; ESD (BioGRID) [PMID 30575818]; ESYT1 (BioGRID) [PMID 30575818]; ETF1 (BioGRID) [PMID 30575818]; ETFA (BioGRID) [PMID 30575818]; EWSR1 (BioGRID) [PMID 30575818]; EZR (BioGRID) [PMID 30575818]; FABP2 (IntAct/BioGRID) [PMID 25416956, 25910212]; FAF2 (BioGRID) [PMID 30575818]; FAM110A (IntAct/BioGRID) [PMID 32296183]; FAM117B (IntAct/BioGRID) [PMID 32296183]; FASN (BioGRID) [PMID 30575818, 31436131]; FBP1 (BioGRID) [PMID 30575818]; FH (BioGRID) [PMID 30575818]; FKBP3 (BioGRID) [PMID 30575818]; FKBP4 (BioGRID) [PMID 30575818]; FLNA (BioGRID) [PMID 30575818].
AGR2 interacts with FLNB (BioGRID) [PMID 30575818]; FLNC (BioGRID) [PMID 30575818]; FMR1 (IntAct) [PMID 32525608]; FNDC5 (BioGRID) [PMID 33961781]; FOXA1 (BioGRID) [PMID 27926873]; FSD1L (BioGRID) [PMID 30575818]; FTCD (IntAct) [PMID 32296183]; FUS (BioGRID) [PMID 30575818]; FYCO1 (BioGRID) [PMID 30575818]; G6PD (BioGRID) [PMID 30575818]; GABPB1 (IntAct) [PMID 32296183]; GALK1 (BioGRID) [PMID 30575818]; GANAB (BioGRID) [PMID 30575818]; GAPDH (BioGRID) [PMID 30575818, 31436131]; GARS1 (BioGRID) [PMID 30575818]; GART (BioGRID) [PMID 30575818]; GATD3 (BioGRID) [PMID 30575818]; GBP3 (BioGRID) [PMID 30575818]; GCN1 (BioGRID) [PMID 30575818]; GDI2 (BioGRID) [PMID 30575818]; GET3 (IntAct/BioGRID) [PMID 32296183]; GET4 (BioGRID) [PMID 30575818]; GFPT1 (BioGRID) [PMID 30575818]; GGCT (BioGRID) [PMID 30575818]; GJA8 (BioGRID) [PMID 30575818].
AGR2 interacts with GLG1 (BioGRID) [PMID 30575818]; GLO1 (BioGRID) [PMID 30575818]; GLRX3 (BioGRID) [PMID 30575818]; GNAS (BioGRID) [PMID 30575818]; GNB2 (BioGRID) [PMID 30575818]; GNPNAT1 (BioGRID) [PMID 30575818]; GOLPH3L (BioGRID) [PMID 30575818]; GOT2 (BioGRID) [PMID 30575818]; GPD2 (BioGRID) [PMID 30575818]; GPI (BioGRID) [PMID 30575818, 31436131]; GPRIN3 (BioGRID) [PMID 30575818]; GPSM2 (BioGRID) [PMID 20888340]; GRB2 (IntAct/BioGRID) [PMID 32296183]; GRHPR (BioGRID) [PMID 30575818]; GSN (BioGRID) [PMID 30575818]; GSTM3 (BioGRID) [PMID 30575818]; GSTM4 (BioGRID) [PMID 30575818]; GSTP1 (BioGRID) [PMID 31436131]; GSTZ1 (BioGRID) [PMID 30575818]; GTF2H5 (IntAct) [PMID 32296183]; GTF3C4 (BioGRID) [PMID 30575818]; GTPBP3 (IntAct) [PMID 32296183]; GUCA1A (IntAct/BioGRID) [PMID 32296183]; GUF1 (BioGRID) [PMID 30575818]; H1-0 (BioGRID) [PMID 30575818].
AGR2 interacts with H1-10 (BioGRID) [PMID 30575818]; H1-2 (BioGRID) [PMID 30575818]; H1-3 (BioGRID) [PMID 30575818]; H1-4 (BioGRID) [PMID 30575818]; H1-5 (BioGRID) [PMID 30575818]; H2AC1 (BioGRID) [PMID 30575818]; H2AC12 (BioGRID) [PMID 30575818]; H2AZ2 (BioGRID) [PMID 30575818]; H2BC13 (BioGRID) [PMID 30575818]; H2BC18 (BioGRID) [PMID 30575818]; H3C13 (BioGRID) [PMID 30575818]; H3C14 (BioGRID) [PMID 30575818]; H3C15 (BioGRID) [PMID 30575818]; H4C1 (BioGRID) [PMID 30575818]; H4C11 (BioGRID) [PMID 30575818]; H4C12 (BioGRID) [PMID 30575818]; H4C13 (BioGRID) [PMID 30575818]; H4C14 (BioGRID) [PMID 30575818]; H4C15 (BioGRID) [PMID 30575818]; H4C16 (BioGRID) [PMID 30575818]; H4C2 (BioGRID) [PMID 30575818]; H4C3 (BioGRID) [PMID 30575818]; H4C4 (BioGRID) [PMID 30575818]; H4C5 (BioGRID) [PMID 30575818]; H4C6 (BioGRID) [PMID 30575818].
AGR2 interacts with H4C8 (BioGRID) [PMID 30575818]; H4C9 (BioGRID) [PMID 30575818]; HACD3 (BioGRID) [PMID 30575818]; HADHA (BioGRID) [PMID 30575818]; HADHB (BioGRID) [PMID 30575818]; HARS1 (BioGRID) [PMID 30575818]; HBB (BioGRID) [PMID 30575818]; HCK (IntAct/BioGRID) [PMID 32296183]; HDAC4 (BioGRID) [PMID 27684187]; HDGF (BioGRID) [PMID 31436131]; HDLBP (BioGRID) [PMID 30575818]; HIVEP3 (BioGRID) [PMID 30575818]; HK1 (BioGRID) [PMID 30575818]; HMG20A (IntAct/BioGRID) [PMID 32296183]; HMGA1 (BioGRID) [PMID 30575818]; HMGB1 (BioGRID) [PMID 30575818]; HMGB2 (BioGRID) [PMID 30575818]; HMGB3P1 (BioGRID) [PMID 30575818]; HNRNPA1 (BioGRID) [PMID 30575818]; HNRNPA2B1 (BioGRID) [PMID 30575818]; HNRNPA3 (BioGRID) [PMID 30575818]; HNRNPC (BioGRID) [PMID 30575818]; HNRNPD (BioGRID) [PMID 30575818]; HNRNPF (BioGRID) [PMID 30575818]; HNRNPH1 (BioGRID) [PMID 30575818].
AGR2 interacts with HNRNPK (BioGRID) [PMID 30575818]; HNRNPL (BioGRID) [PMID 30575818]; HNRNPM (BioGRID) [PMID 30575818]; HNRNPU (BioGRID) [PMID 30575818]; HNRNPUL1 (BioGRID) [PMID 30575818]; HP1BP3 (BioGRID) [PMID 30575818]; HPRT1 (BioGRID) [PMID 30575818]; HSD17B10 (BioGRID) [PMID 30575818]; HSD3B7 (IntAct/BioGRID) [PMID 32296183]; HSP90AA1 (BioGRID) [PMID 30575818]; HSP90AB1 (BioGRID) [PMID 30575818, 31436131]; HSP90B1 (BioGRID) [PMID 30575818]; HSPA1A (BioGRID) [PMID 30575818]; HSPA1B (BioGRID) [PMID 30575818]; HSPA1L (BioGRID) [PMID 30575818]; HSPA2 (BioGRID) [PMID 30575818]; HSPA4 (BioGRID) [PMID 30575818]; HSPA5 (BioGRID) [PMID 30575818, 31436131]; HSPA7 (BioGRID) [PMID 30575818]; HSPA8 (BioGRID) [PMID 30575818]; HSPD1 (BioGRID) [PMID 30575818]; HSPH1 (BioGRID) [PMID 30575818]; HUWE1 (BioGRID) [PMID 25147182, 30575818]; HYDIN (BioGRID) [PMID 30575818]; HYOU1 (BioGRID) [PMID 30575818].
AGR2 interacts with IARS1 (BioGRID) [PMID 30575818]; IARS2 (BioGRID) [PMID 30575818]; IDH1 (BioGRID) [PMID 30575818, 31436131]; IDH2 (BioGRID) [PMID 30575818]; IL36RN (IntAct/BioGRID) [PMID 32296183]; ILF2 (BioGRID) [PMID 30575818]; ILF3 (BioGRID) [PMID 30575818]; IMMT (BioGRID) [PMID 30575818]; IMPDH2 (IntAct/BioGRID) [PMID 32296183]; IPO4 (BioGRID) [PMID 30575818]; IPO5 (BioGRID) [PMID 30575818]; IQCN (BioGRID) [PMID 30575818]; IQGAP1 (BioGRID) [PMID 30575818]; IQGAP3 (BioGRID) [PMID 30575818]; IRF2BP1 (BioGRID) [PMID 35831314]; IRS4 (BioGRID) [PMID 30575818]; ISOC1 (BioGRID) [PMID 30575818]; KHDRBS1 (BioGRID) [PMID 30575818]; KLHL38 (IntAct/BioGRID) [PMID 32296183]; KMT2A (BioGRID) [PMID 30575818]; KPNB1 (BioGRID) [PMID 30575818]; KRAS (BioGRID) [PMID 30575818]; KRT10 (BioGRID) [PMID 30575818]; KRT31 (IntAct/BioGRID) [PMID 25416956, 32296183]; KRT32 (BioGRID) [PMID 30575818].
AGR2 interacts with KRT77 (BioGRID) [PMID 30575818]; KRT79 (BioGRID) [PMID 30575818]; KRT8 (BioGRID) [PMID 30575818]; KRT9 (BioGRID) [PMID 30575818]; KTN1 (BioGRID) [PMID 30575818]; KYNU (BioGRID) [PMID 30575818]; LARP1 (BioGRID) [PMID 30575818]; LARS1 (BioGRID) [PMID 30575818]; LDHA (BioGRID) [PMID 30575818, 31436131]; LDHB (BioGRID) [PMID 31436131]; LGALS1 (BioGRID) [PMID 30575818]; LGALS14 (IntAct) [PMID 32296183]; LGALS3 (BioGRID) [PMID 30575818]; LLGL2 (BioGRID) [PMID 30575818]; LLPH (BioGRID) [PMID 30575818]; LMNA (BioGRID) [PMID 30575818]; LMNB1 (BioGRID) [PMID 30575818]; LPGAT1 (BioGRID) [PMID 30575818]; LPXN (BioGRID) [PMID 30575818]; LRBA (BioGRID) [PMID 30575818]; LRPPRC (BioGRID) [PMID 30575818]; LRRC59 (BioGRID) [PMID 30575818]; LSM1 (IntAct/BioGRID) [PMID 32296183]; LTA4H (BioGRID) [PMID 30575818]; LYPD3 (BioGRID) [PMID 12592373, 20888340].
AGR2 interacts with MACF1 (BioGRID) [PMID 30575818]; MACROD1 (BioGRID) [PMID 30575818]; MARS1 (BioGRID) [PMID 30575818]; MASTL (BioGRID) [PMID 30575818]; MATR3 (BioGRID) [PMID 30575818]; MBD3 (IntAct/BioGRID) [PMID 32296183]; MBLAC1 (BioGRID) [PMID 32296183]; MCCC1 (BioGRID) [PMID 30575818]; MCCC2 (BioGRID) [PMID 30575818]; MCM3 (BioGRID) [PMID 30575818]; MCM7 (BioGRID) [PMID 30575818]; MCTS1 (BioGRID) [PMID 30575818]; MDH1 (BioGRID) [PMID 30575818]; MDH2 (BioGRID) [PMID 30575818, 31436131]; MDN1 (BioGRID) [PMID 30575818]; ME1 (BioGRID) [PMID 30575818]; MED31 (IntAct/BioGRID/HPRD) [PMID 16169070]; MEF2B (BioGRID) [PMID 32296183]; MGST1 (BioGRID) [PMID 30575818]; MIA3 (BioGRID) [PMID 30575818]; MLEC (BioGRID) [PMID 30575818]; MLH1 (IntAct/BioGRID) [PMID 20706999]; MOGS (BioGRID) [PMID 30575818]; MOV10L1 (BioGRID) [PMID 30575818]; MRPL57 (BioGRID) [PMID 30575818].